Organism: Canis lupus familiaris
Source: Gene Ontology annotations
Aspect: biological process
Evidence codes: IBA biological aspect of ancestor; IEA electronic annotation

Genes annotated directly (1):
- PTGIR (prostaglandin I2 receptor): involved in, IBA; IEA

Genes annotated directly: involved in, IEA (7):
- IFNG (interferon gamma)
- IL12B (interleukin 12B)
- IGFBP3 (insulin like growth factor binding protein 3)
- AIF1 (allograft inflammatory factor 1)
- HMOX1 (heme oxygenase 1)
- BMPR2 (bone morphogenetic protein receptor type 2)
- IL12A (interleukin 12A)

Further genes annotated to more specific terms (7):
TGFB3, SOD2, EFEMP2, PTEN, PDCD4, GPER1, MYOCD

GO term: negative regulation of smooth muscle cell proliferation
Any process that stops, prevents or reduces the rate or extent of smooth muscle cell proliferation.
Identifier: GO:0048662
Synonyms: down regulation of smooth muscle cell proliferation; down-regulation of smooth muscle cell proliferation; downregulation of smooth muscle cell proliferation; negative regulation of SMC proliferation
Parent terms: is a negative regulation of cell population proliferation; is a regulation of smooth muscle cell proliferation
Regulates: negatively regulates smooth muscle cell proliferation
Child terms with annotated genes: negative regulation of vascular associated smooth muscle cell proliferation (7)
